Organism: Homo sapiens
Source: Enrichr library ARCHS4 TFs Coexp
Set type: genes whose expression correlates most with the named gene across public RNA-seq samples
Resource: http://amp.pharm.mssm.edu/archs4

Genes (299):
ABC7-42404400C24.1, ABCA3, ABCB9, AC000367.1, AC006509.7, AC008565.1, AC110926.4, AC156455.2, ACER3, ACOXL, ACSM2A, ACTL10, ADAMTS16, ADAMTS4, ADAMTS7P3, ADGRD2, ADGRF5, AFMID, AGER, AL354828.2, ALG14, AMD1P4, AMFR, ANKLE1, ANKRD36BP2,
AP002962.1, AP005901.1, AP006285.1, AP006285.2, APOOL, ARHGEF15, ARHGEF26, ARPIN, ATP1A4, BAGE2, BCDIN3D, BNIP3P28, BTNL9, BUD13P1, C1orf56, C1QTNF7, C2orf92, C4BPB, C4orf36, CA5A, CATIP, CCDC144A, CCDC192, CCDC27, CCNB3P1,
CD200R1, CDC42P6, CEP112, CEP43, CFAP74, CFAP92, CFAP97D1, CISD2, CLC, CLDN18, CNR2, CNTNAP5, CPAMD8, CPQ, CROCCP4, CRPPA, CRX, CSF2RA, CSTPP1, CTB-134H23.3, CTC-281F24.3, CTD-2299E8.1, CTD-2313D3.1, CTD-3105H18.14, CYP4F11,
DAPK2, DCDC1, DMBT1L1, DUSP11, EFCAB6, EMP2, ENPP7P8, EPAS1, EPPIN, FAM153CP, FBXO24, FBXW12, FER1L5, FFAR4, FMO2, GLYATL1B, GNRHR2, GPR82, GRM6, GSG1, GSTT4, GTF2IRD2, GUSBP5, HCAR1, HDAC8,
HERC2P5, HMGN1P14, HTN3, IGLJ2, IL23R, INMT, INSL6, JHY, KB-1980E6.2, KCNE4, KCNG4, KCTD19, KIR3DX1, KLHL33, KLRF2, KRT18P5, KRTAP5-11, KYNU, LAMP3, LINC02210, LPIN3, LRMDA, LRRC36, LRRC74B, LRRN4CL,
LRTM1, LRTOMT, LYPD5, LYRM9, MAS1, MCF2L2, MDS2, MINAR2, MIX23, MIXL1, MOGAT3, MORN3, MS4A2, MTATP6P2, MTATP8P1, MTCO1P2, MTCO1P22, MTCO2P22, MTCYBP18, MTND4LP1, MTND4LP30, MTND4LP5, MTND4P24, MTND6P3, MYCBPAP,
MYO15A, NAPSA, NDNF, NEK8, NOTCH4, NPFFR1, NUGGC, OPA3, OR7A5, OR7D2, OR7E94P, PBOV1, PCDHB1, PCDHGA8, PCNPP5, PDCD6IPP2, PDE10A, PDE11A, PDE4C, PEAK3, PGBD2, PGBD4, PIWIL3, PKD1L2, PLA2G4F,
PLEKHD1, PLEKHH2, POLN, POPDC1, PRELP, PRSS40A, PTCD2, PTPRB, PTPRVP, RAD52, RARS2, RBM48, RBMS2, REXO1L1P, RHBG, RILPL1, RNF122, RNF168, RP11-1109M24.14, RP11-1113L8.6, RP11-111F16.2, RP11-111M22.2, RP11-153M7.3, RP11-156F23.2, RP11-307A17.2,
RP11-344E13.1, RP11-34P1.1, RP11-402K9.1, RP11-428G5.7, RP11-44F14.1, RP11-461G12.2, RP11-484L7.1, RP11-551L14.4, RP11-570L14.1, RP11-586D19.1, RP11-617J18.1, RP11-74M13.4, RP11-848P1.9, RP13-198D9.4, RP13-685P2.7, RP1L1, RP3-499B10.3, RP5-1000K24.2, RPL18AP8, RPS4XP5, RPSAP73, RTKN2, SC22CB-1E7.1, SCLY, SCML4,
SENP7, SEPTIN14P8, SFTA2, SFTPA1, SFTPA2, SFTPB, SFTPC, SFTPD, SH2D6, SHE, SHISA9, SHOX, SHROOM4, SLC14A2, SLC23A3, SLC25A45, SLC30A2, SLC34A2, SNRNP35, SNX18P3, SPATA31A7, SPATA4, SPATA6L, SPECC1L-ADORA2A, SPMIP5,
SPTLC3, SRARP, STARD3NL, STARD9, SUZ12P1, TAF5L, TGIF2P1, THAP6, TIGD1, TLCD2, TMC1, TMEM100, TMEM116, TMEM182, TMEM213, TMEM239, TMSB4XP2, TPM4P1, TREML2, TRIM64B, TRIM73, TRMT10B, TSLIG3C, TUBB4BP3, TUBGCP4,
UBXN2A, UEVLD, UNC80, UPP2, USHBP1, VEGFD, VENTX, WBP2NL, ZBED3, ZBTB8B, ZDHHC15, ZNF169, ZNF333, ZNF383, ZNF445, ZNF485, ZNF527, ZNF665, ZNF688, ZNF70, ZNF713, ZNF829, ZNF99, ZSCAN30

Gene list: TBX4 human tf ARCHS4 coexpression
